Set: EFCAB14-AS1
Species: Homo sapiens
Database: Enrichr library lncHUB lncRNA Co-Expression
Set type: genes whose expression correlates most with the named gene across public RNA-seq samples
Resource: https://amp.pharm.mssm.edu/lnchub/

Genes (100):
- AFF4 (ALF transcription elongation factor 4)
- ALG11 (ALG11 alpha-1,2-mannosyltransferase)
- ANKRD17 (ankyrin repeat domain 17)
- AP1G1 (adaptor related protein complex 1 subunit gamma 1)
- APPL1 (adaptor protein, phosphotyrosine interacting with PH domain and leucine zipper 1)
- ARHGEF12 (Rho guanine nucleotide exchange factor 12)
- ASXL2 (ASXL transcriptional regulator 2)
- ATRX (ATRX chromatin remodeler)
- BDP1 (BDP1 general transcription factor IIIB subunit)
- BOD1L1 (biorientation of chromosomes in cell division 1 like 1)
- CHM (CHM Rab escort protein)
- CNOT1 (CCR4-NOT transcription complex subunit 1)
- CREB1 (cAMP responsive element binding protein 1)
- DDI2 (DDI proteasomal shuttling factor 2)
- DDX3X (DEAD-box helicase 3 X-linked)
- DENND4C (DENN domain containing 4C)
- DPP8 (dipeptidyl peptidase 8)
- EFCAB14 (EF-hand calcium binding domain 14)
- ELF1 (E74 like ETS transcription factor 1)
- EP300 (EP300 lysine acetyltransferase)
- ERCC6L2 (ERCC excision repair 6 like 2)
- FAM120A (family with sequence similarity 120 member A)
- FKTN (fukutin)
- FOXO3B (forkhead box O3B)
- GAPVD1 (GTPase activating protein and VPS9 domains 1)
- GIGYF2 (GRB10 interacting GYF protein 2)
- GMCL2 (germ cell-less 2, spermatogenesis associated)
- GNL3L (G protein nucleolar 3 like)
- HECTD1 (HECT domain E3 ubiquitin protein ligase 1)
- HIPK1 (homeodomain interacting protein kinase 1)
- HIPK3 (homeodomain interacting protein kinase 3)
- IQGAP1 (IQ motif containing GTPase activating protein 1)
- IREB2 (iron responsive element binding protein 2)
- JAK1 (Janus kinase 1)
- LATS1 (large tumor suppressor kinase 1)
- LTN1 (listerin E3 ubiquitin protein ligase 1)
- MFAP3 (microfibril associated protein 3)
- MISFA (mitochondrial sheath formation associated)
- MTF1 (metal regulatory transcription factor 1)
- NPAT (nuclear protein, coactivator of histone transcription)
- NUP98 (nucleoporin 98 and 96 precursor)
- PDCD6IP (programmed cell death 6 interacting protein)
- PDPK1 (3-phosphoinositide dependent protein kinase 1)
- PDS5A (PDS5 cohesin associated factor A)
- PIK3C2A (phosphatidylinositol-4-phosphate 3-kinase catalytic subunit type 2 alpha)
- PKN2 (protein kinase N2)
- PRDM10 (PR/SET domain 10)
- PUM1 (pumilio RNA binding family member 1)
- RAPGEF6 (Rap guanine nucleotide exchange factor 6)
- RBM27 (RNA binding motif protein 27)
- RC3H2 (ring finger and CCCH-type domains 2)
- RELL1 (RELT like 1)
- RNF111 (ring finger protein 111)
- ROCK1 (Rho associated coiled-coil containing protein kinase 1)
- SCAF11 (SR-related CTD associated factor 11)
- SEC24A (SEC24 homolog A, COPII component)
- SEC24B (SEC24 homolog B, COPII component)
- SETX (senataxin)
- SLC25A24 (solute carrier family 25 member 24)
- SON (SON DNA and RNA binding protein)
- SOS2 (SOS Ras/Rho guanine nucleotide exchange factor 2)
- SPG11 (SPG11 vesicle trafficking associated, spatacsin)
- SPTLC1 (serine palmitoyltransferase long chain base subunit 1)
- SPTY2D1 (SPT2 chromatin protein domain containing 1)
- STAM2 (signal transducing adaptor molecule 2)
- STRN (striatin)
- STX17 (syntaxin 17)
- TAF1L (TATA-box binding protein associated factor 1 like)
- TCP11L2 (t-complex 11 like 2)
- TGOLN2 (trans-golgi network protein 2)
- TMED7-TICAM2 (TMED7-TICAM2 readthrough)
- TMF1 (TATA element modulatory factor 1)
- TMPPE (transmembrane protein with metallophosphoesterase domain)
- TNKS2 (tankyrase 2)
- TRAF6 (TNF receptor associated factor 6)
- TRAPPC10 (trafficking protein particle complex subunit 10)
- TRAPPC11 (trafficking protein particle complex subunit 11)
- TRAPPC8 (trafficking protein particle complex subunit 8)
- TRIP11 (thyroid hormone receptor interactor 11)
- TRIP12 (thyroid hormone receptor interactor 12)
- TSNAX-DISC1 (TSNAX-DISC1 readthrough (NMD candidate))
- UBR1 (ubiquitin protein ligase E3 component n-recognin 1)
- UBR3 (ubiquitin protein ligase E3 component n-recognin 3)
- UEVLD (UEV and lactate/malate dehyrogenase domains)
- USF3 (upstream transcription factor family member 3)
- USP24 (ubiquitin specific peptidase 24)
- USP38 (ubiquitin specific peptidase 38)
- USP8 (ubiquitin specific peptidase 8)
- USP9X (ubiquitin specific peptidase 9 X-linked)
- WAPL (WAPL cohesin release factor)
- ZFP91 (ZFP91 zinc finger protein, atypical E3 ubiquitin ligase)
- ZFP91-CNTF (ZFP91-CNTF readthrough (NMD candidate))
- ZNF41 (zinc finger protein 41)
- ZNF619 (zinc finger protein 619)
- ZNF654 (zinc finger protein 654)
- ZNF699 (zinc finger protein 699)
- ZNF800 (zinc finger protein 800)
- ZNF805 (zinc finger protein 805)
- ZNF81 (zinc finger protein 81)
- ZXDA (zinc finger X-linked duplicated A)
